GO term: iron-sulfur cluster binding
Species: Candida albicans SC5314
Database: Gene Ontology annotations
Description: Binding to an iron-sulfur cluster, a combination of iron and sulfur atoms.
Identifier: GO:0051536
Synonyms: Fe/S binding; iron sulfur cluster binding; iron sulphur cluster binding; iron-sulphur cluster binding
Parent terms: is a metal cluster binding
Child terms with annotated genes: 2 iron, 2 sulfur cluster binding (14); 4 iron, 4 sulfur cluster binding (13)
Aspect: molecular function
Evidence codes: IBA biological aspect of ancestor; IEA electronic annotation

Genes annotated directly (3):
- CAALFM_C209670CA (iron-sulfur cluster assembly protein): enables, IEA; IBA
- CAALFM_CR00430CA (uncharacterized protein): enables, IBA
- NBP35 (pseudo): enables, IBA

Genes annotated directly: enables, IEA (19):
BIO2, CAALFM_C200600CA, CAALFM_C200810CA, CAALFM_C501960CA, CAALFM_C602290CA, CAALFM_CR07670WA, CAALFM_CR10140WA, COX15, DRE2, ECM17, ELP3, FESUR1, GLT1, ISA1, ISA2, ISU1, LAB5, SDH2, YAH1

Further genes annotated to more specific terms (12):
ACO1, ACO2, CAALFM_C109020WA, CAALFM_C400290CA, GRX3, HEM15, LEU1, LYS4, NDH51, RIP1, VIP1, YFH1
